TG(16:0/22:5(4Z,7Z,10Z,13Z,16Z)/18:4(6Z,9Z,12Z,15Z))
Homo sapiens, Harmonizome dataset HMDB Metabolites of Enzymes

Link: http://www.hmdb.ca/metabolites/HMDB44467
Set type: metabolite
Association: protein-metabolite associations by manual literature curation
Measurement: association by literature curation

Genes (34):
- APOA1 (apolipoprotein A1)
- APOA4 (apolipoprotein A4)
- APOA5 (apolipoprotein A5)
- APOB (apolipoprotein B)
- APOC3 (apolipoprotein C3)
- APOE (apolipoprotein E)
- CD36 (CD36 molecule (CD36 blood group))
- CEL (carboxyl ester lipase)
- CES1 (carboxylesterase 1)
- CETP (cholesteryl ester transfer protein)
- CPT1A (carnitine palmitoyltransferase 1A)
- CPT1B (carnitine palmitoyltransferase 1B)
- CPT2 (carnitine palmitoyltransferase 2)
- DGAT1 (diacylglycerol O-acyltransferase 1)
- DGAT2 (diacylglycerol O-acyltransferase 2)
- LIPA (lipase A, lysosomal acid type)
- LIPC (lipase C, hepatic type)
- LIPE (lipase E, hormone sensitive type)
- LIPF (lipase F, gastric type)
- LIPG (lipase G, endothelial type)
- LPL (lipoprotein lipase)
- MGLL (monoglyceride lipase)
- MOGAT1 (monoacylglycerol O-acyltransferase 1)
- MOGAT2 (monoacylglycerol O-acyltransferase 2)
- MOGAT3 (monoacylglycerol O-acyltransferase 3)
- MTTP (microsomal triglyceride transfer protein)
- P4HB (prolyl 4-hydroxylase subunit beta)
- PLB1 (phospholipase B1)
- PNLIP (pancreatic lipase)
- PNLIPRP1 (pancreatic lipase related protein 1)
- PNLIPRP2 (pancreatic lipase related protein 2 (gene/pseudogene))
- PNPLA3 (patatin like domain 3, 1-acylglycerol-3-phosphate O-acyltransferase)
- PNPLA4 (patatin like domain 4, phospholipase and triacylglycerol lipase)
- SLC27A1 (solute carrier family 27 member 1)
